OMA1
Homo sapiens, miEAA, miRTarBase mature

microRNAs (33):
hsa-miR-10a-5p, hsa-miR-1226-5p, hsa-miR-125a-5p, hsa-miR-1304-5p, hsa-miR-15a-5p, hsa-miR-16-5p, hsa-miR-1915-5p, hsa-miR-2682-3p, hsa-miR-3126-5p, hsa-miR-3152-5p, hsa-miR-335-3p, hsa-miR-33b-3p, hsa-miR-362-5p, hsa-miR-4312, hsa-miR-4427, hsa-miR-4510, hsa-miR-500b-5p, hsa-miR-501-5p, hsa-miR-515-3p, hsa-miR-519e-3p, hsa-miR-6127, hsa-miR-6129, hsa-miR-6130, hsa-miR-6133, hsa-miR-6715b-3p,
hsa-miR-6734-5p, hsa-miR-6781-3p, hsa-miR-6819-3p, hsa-miR-6834-5p, hsa-miR-6836-3p, hsa-miR-6875-5p, hsa-miR-6877-3p, hsa-miR-8055
